Organism: Homo sapiens
Source: Harmonizome dataset DisGeNET Gene-Phenotype Associations
Set type: phenotype
Association: gene-phenotype associations curated from genetic association studies
Measurement: genetic association by data aggregation from genome-wide association and other genetic association studies

Genes (58):
- CRTAP (cartilage associated protein)
- SLC34A3 (solute carrier family 34 member 3)
- RBM8A (RNA binding motif protein 8A)
- KLHL41 (kelch like family member 41)
- FGFR3 (fibroblast growth factor receptor 3)
- COL9A3 (collagen type IX alpha 3 chain)
- EHHADH (enoyl-CoA hydratase and 3-hydroxyacyl CoA dehydrogenase)
- CLCN5 (Cl-/H+ antiporter 5)
- EFL1 (elongation factor like GTPase 1)
- ORC6 (origin recognition complex subunit 6)
- TPM2 (tropomyosin 2)
- SHOX (SHOX homeobox)
- NEB (nebulin)
- UFSP2 (UFM1 specific peptidase 2)
- TCTN3 (tectonic family member 3)
- NSD1 (nuclear receptor binding SET domain protein 1)
- PAPSS2 (3'-phosphoadenosine 5'-phosphosulfate synthase 2)
- ACAN (aggrecan)
- DYM (dymeclin)
- NKX3-2 (NK3 homeobox 2)
- CANT1 (calcium activated nucleotidase 1)
- ACTA1 (actin alpha 1, skeletal muscle)
- ORC1 (origin recognition complex subunit 1)
- PHEX (phosphate regulating endopeptidase X-linked)
- ALPL (alkaline phosphatase, biomineralization associated)
- APC2 (APC regulator of Wnt signaling pathway 2)
- COL9A2 (collagen type IX alpha 2 chain)
- RAB23 (RAB23, member RAS oncogene family)
- CCN6 (cellular communication network factor 6)
- FGFR2 (fibroblast growth factor receptor 2)
- IHH (Indian hedgehog signaling molecule)
- XYLT1 (xylosyltransferase 1)
- LMOD3 (leiomodin 3)
- CDC45 (cell division cycle 45)
- VDR (vitamin D receptor)
- HPGD (15-hydroxyprostaglandin dehydrogenase)
- C12orf57 (chromosome 12 open reading frame 57)
- ENPP1 (ectonucleotide pyrophosphatase/phosphodiesterase 1)
- MMP9 (matrix metallopeptidase 9)
- COMP (cartilage oligomeric matrix protein)
- CYP27B1 (cytochrome P450 family 27 subfamily B member 1)
- GHR (growth hormone receptor)
- DDRGK1 (DDRGK domain containing 1)
- COL9A1 (collagen type IX alpha 1 chain)
- TRIP11 (thyroid hormone receptor interactor 11)
- COL2A1 (collagen type II alpha 1 chain)
- COL10A1 (collagen type X alpha 1 chain)
- MATN3 (matrilin 3)
- TONSL (tonsoku like, DNA repair protein)
- MMP13 (matrix metallopeptidase 13)
- MTAP (methylthioadenosine phosphorylase)
- KIF22 (kinesin family member 22)
- SLCO2A1 (solute carrier organic anion transporter family member 2A1)
- SETD2 (SET domain containing 2, histone lysine methyltransferase)
- CYP2R1 (cytochrome P450 family 2 subfamily R member 1)
- CFL2 (cofilin 2)
- DMP1 (dentin matrix acidic phosphoprotein 1)
- DDR2 (discoidin domain receptor tyrosine kinase 2)

Set: Genu Varum
A positional abnormality marked by outward bowing of the legs in which the knees stay wide apart when a person stands with the feet and ankles together. (Human Phenotype Ontology, HP_0002970)
Link: https://www.disgenet.org/browser/0/1/0/C0544755
